Organism: Xenopus tropicalis
Source: Alliance of Genome Resources disease annotations
Evidence codes: IEA electronic annotation

Associated genes (1):
- col6a3 (collagen type VI alpha 3 chain): implicated via orthology, IEA based on COL6A3 (Hsa)

Disease: Ullrich congenital muscular dystrophy 1C
An Ullrich congenital muscular dystrophy characterized by generalized muscle weakness and striking hypermobility of distal joints in conjunction with variable contractures of more proximal joints and normal intelligence that has material basis in homozygous or heterozygous mutation in the COL6A3 gene on chromosome 2q37.
Identifier: DOID:0060943
Synonyms: UCMD1C
Parent terms: is a Ullrich congenital muscular dystrophy
